Organism: Gallus gallus
Source: Gene Ontology annotations
Aspect: molecular function
Evidence codes: IEA electronic annotation

Genes annotated directly (1):
- ELMO1 (engulfment and cell motility 1): enables, IEA

Genes annotated directly: contributes to, IEA (4):
ATP6V0C, ATP6V1A, ATP6V1D, ATP6V0D1

GO term: guanyl nucleotide exchange factor activator activity
Binds to and increases the activity of a guanyl nucleotide exchange factor.
Identifier: GO:0160124
Parent terms: is a enzyme activator activity
